Relations of Homo sapiens CSF2RB in curated interaction databases, through Pathway Commons

CSF2RB interacts with ACE2 (BioGRID) [PMID 36057605]; AKT1 (IntAct) [PMID 16437163]; CISH (HPRD) [PMID 7796808]; CSF2 (IntAct/DIP/HPRD) [PMID 1702217, 7957082, 8278375, 18692472, 27396825]; CSF2RA (IntAct/DIP/HPRD) [PMID 9211889, 18692472, 27396825]; EPOR (HPRD) [PMID 12488507]; FES (HPRD) [PMID 7896837, 8631962]; FYN (HPRD) [PMID 9195918]; HCK (HPRD) [PMID 9195918, 11823534]; IKBKB (BioGRID) [PMID 12637324]; IL3 (IntAct/DIP/BioGRID/HPRD) [PMID 7957082, 8649415, 9278420, 18692472, 29374162]; IL3RA (IntAct/HPRD) [PMID 8649415, 29374162]; IL5 (IntAct/DIP/HPRD) [PMID 1495999, 1833065, 7957082, 11101310, 12202242]; IL5RA (IntAct/BioGRID/HPRD) [PMID 1495999, 1833065, 7935454, 9516124, 11101310, 12202242 and 1 more]; ITGB1 (IntAct) [PMID 20802515]; JAK1 (IntAct/BioGRID/HPRD) [PMID 9516124, 11557047, 15194700, 15988755, 21965659]; JAK2 (IntAct/BioGRID/HPRD) [PMID 7527392, 7602114, 7775438, 7896837, 10772872, 16437163 and 2 more]; KDR (BioGRID/HPRD) [PMID 16007196]; KIT (HPRD) [PMID 15308671]; LCK (HPRD) [PMID 1638019]; LYN (BioGRID/HPRD) [PMID 7636265, 7722458, 8666899, 9973406, 11823534]; MAD2L1 (BIND/BioGRID/HPRD) [PMID 11551900]; MAX (BIND) [PMID 12808131]; MYC (BIND) [PMID 12808131]; PIK3CA (IntAct/DIP) [PMID 23526884].
CSF2RB interacts with PIK3R1 (IntAct) [PMID 16437163]; PRKCB (BioGRID/HPRD) [PMID 10490850]; PTPN11 (IntAct/BioGRID/HPRD) [PMID 9162089, 9254654, 9973406, 15194700]; PTPN6 (IntAct/BioGRID/HPRD) [PMID 7528537, 8246974, 9162089]; RACK1 (BioGRID/HPRD) [PMID 10490850]; RIGI (BioGRID) [PMID 32513696]; SHC1 (IntAct/BioGRID/HPRD) [PMID 10704825, 10891441, 15194700, 16437163]; SOCS1 (BioGRID) [PMID 24086733, 29991678]; STAT1 (HPRD) [PMID 8631962]; STAT3 (BioGRID/HPRD) [PMID 8631962, 15194700]; STAT5A (IntAct) [PMID 16437163]; SYK (HPRD) [PMID 8666899]; YWHAZ (IntAct/BioGRID/HPRD) [PMID 8278375, 10477722].
CSF2RB is in a complex with CSF2 (IntAct/CORUM) [PMID 9516124, 12393492, 14681455, 15561601, 18692472, 23046136 and 1 more]; CSF2RA (IntAct/CORUM) [PMID 9516124, 12393492, 14681455, 15561601, 18692472, 23046136 and 1 more]; JAK2 (IntAct) [PMID 9516124, 12039028, 14564341, 14681455, 15541651, 18692472 and 2 more].